Compound: GW829055X
Species: Homo sapiens
Database: DSigDB
Evidence: kinase inhibitor profiling, GSK panel

Targets (2):
- EGFR (epidermal growth factor receptor): 12.37% of control activity at 1uM
- YES1 (YES proto-oncogene 1, Src family tyrosine kinase): 10.47% of control activity at 1uM
